Organism: Caenorhabditis elegans
Source: TFLink, small- and large-scale evidence

Targets (80):
apb-1, atad-3, bet-2, cap-2, cct-1, cdc-48.1, ceh-38, chst-1, cids-2, cpf-2, cyc-2.1, dnj-13, drr-2, ears-2, eel-1, ekl-4, fbxb-58, fbxb-85, gmps-1, gpap-1, hat-1, hex-3, hsr-9, ifet-1, ins-39,
ints-4, kbp-4, larp-1, lin-53, lin-66, lin-9, malt-1, mans-3, mdt-19, metl-1, mig-5, mrck-1, mtcu-2, nhl-2, nra-2, nrde-2, ntl-11, par-2, phip-1, plrg-1, rab-18, ran-5, rpb-11, rpl-11.2, rpl-15,
rpl-18A, rpl-3, rpl-35, rpl-37A, rpl-7A, rps-12, rps-19, rps-20, rps-28, rps-3A, rsr-1, scc-2, sco-1, sec-15, sec-61.G, set-16, set-21, ska-3, spe-48, sre-23, srh-16, sri-5, srpa-68, tag-340, tasp-1,
twk-5, vig-1, wip-1, wve-1, ztf-7

Transcription factor: spr-1 (REST corepressor spr-1)
